Organism: Rattus norvegicus
Source: Gene Ontology annotations
Aspect: cellular component
Evidence codes: IBA biological aspect of ancestor; IDA direct assay; ISO sequence orthology

Genes annotated directly (3):
- Cd247 (Cd247 molecule): part of, ISO
- Fcer1g: part of, IDA PMID:1825220; IBA; ISO
- Fcgr3a: part of, ISO

GO term: Fc-gamma receptor III complex
A protein complex composed of an Fc-gamma RIII alpha chain and an Fc-epsilon RI gamma chain dimer with or without an Fc-epsilon RI beta chain and additional signaling components. The complex functions primarily as an activating receptor for IgG.
Identifier: GO:0033001
Synonyms: FcgRIII complex
Parent terms: is a Fc receptor complex
